Structure: 2nd branchial arch mesenchyme
Species: Mus musculus
Database: Alliance of Genome Resources curated wild-type expression
Identifier: EMAPA:16279
Parent terms: is a branchial arch mesenchyme; part of 2nd branchial arch
Child terms with annotated genes: 2nd branchial arch mesenchyme derived from head mesoderm (4); 2nd branchial arch mesenchyme derived from neural crest (29)
Aspect: anatomical structure

Genes expressed here (86):
- Gata3 (GATA binding protein 3): (TS16, RNA in situ) PMID:10631184
- Tlx1 (T cell leukemia, homeobox 1): (TS15, RNA in situ) PMID:7908826; (TS13, RNA in situ) PMID:7908826; 1 more
- Fgfrl1 (fibroblast growth factor receptor-like 1): (TS17, RNA in situ) PMID:19383940
- Ptch1 (patched 1): (TS15, RNA in situ) PMID:15680353; (TS17, RNA in situ) PMID:15680353; 1 more
- Rhob (ras homolog family member B): (TS15, RNA in situ) PMID:10906464
- Edn1 (endothelin 1): (TS15, RNA in situ) PMID:8575440
- Sox12 (SRY (sex determining region Y)-box 12): (TS13, RNA in situ) PMID:20596238; (TS15, RNA in situ) PMID:20596238
- Cxcr4 (C-X-C motif chemokine receptor 4): (TS17, RNA in situ) PMID:32193486
- Dlx2 (distal-less homeobox 2): (TS14, RNA in situ) PMID:8098616; (TS16, RNA in situ) PMID:8098616; 2 more
- Osr1 (odd-skipped related transcription factor 1): (TS17, RNA in situ) PMID:10473132
- P2rx3 (purinergic receptor P2X, ligand-gated ion channel, 3): (TS15, immunohistochemistry) PMID:12351197
- Islr (immunoglobulin superfamily containing leucine-rich repeat): (TS17, RNA in situ) PMID:18848646
- Mylpf (myosin light chain, phosphorylatable, fast skeletal muscle): (TS19, RNA in situ) PMID:8076526
- Dlx6 (distal-less homeobox 6): (TS14, RNA in situ) PMID:7907794
- Efemp1 (epidermal growth factor-containing fibulin-like extracellular matrix protein 1): (TS16, RNA in situ) PMID:12915309
- Ephb3 (Eph receptor B3): (TS16, RNA in situ) PMID:7947319
- Dusp6 (dual specificity phosphatase 6): (TS13, RNA in situ) PMID:11960712
- Hand2 (heart and neural crest derivatives expressed 2): (TS17, RNA in situ) PMID:10625532; (TS17, RNA in situ) PMID:12729557; 2 more
- Pitx2 (paired-like homeodomain transcription factor 2): (TS15, knock-in reporter) PMID:17166778; (TS17, knock-in reporter) PMID:17384148; 1 more
- Tbx1 (T-box 1): (TS15, knock-in reporter) PMID:11971873; (TS17, RNA in situ) PMID:15652707; 7 more
- Cracd (capping protein inhibiting regulator of actin): (TS17, RNA in situ) PMID:31234534
- Cdh11 (cadherin 11): (TS15, RNA in situ) PMID:7750649
- Pbx3 (pre B cell leukemia homeobox 3): (TS17, RNA in situ) PMID:16434237
- Msc (musculin): (TS17, RNA in situ) PMID:32193486
- Ece1 (endothelin converting enzyme 1): (TS17, RNA in situ) PMID:9649553
- Nbl1 (NBL1, DAN family BMP antagonist): (TS17, RNA in situ) PMID:9831647
- Rbm24 (RNA binding motif protein 24): (TS17, RNA in situ) PMID:25217815
- Mki67 (antigen identified by monoclonal antibody Ki 67): (TS17, immunohistochemistry) PMID:37345578
- Fzd7 (frizzled class receptor 7): (TS19, RNA in situ) PMID:18364260
- Frzb (frizzled-related protein): (TS17, RNA in situ) PMID:9671940
- Fgfr1 (fibroblast growth factor receptor 1): (TS15, RNA in situ) PMID:1321062
- Myod1 (myogenic differentiation 1): (TS17, RNA in situ) PMID:15385444; (TS17, RNA in situ) PMID:8076526; 1 more
- Nrp2 (neuropilin 2): (TS15, RNA in situ) PMID:17443771
- Msx2 (msh homeobox 2): (TS17, RNA in situ) PMID:18849531
- Sall3 (spalt like transcription factor 3): (TS16, RNA in situ) PMID:8798152
- Myog (myogenin): (TS17, RNA in situ) PMID:8076526; (TS19, RNA in situ) PMID:8076526
- Plpp3 (phospholipid phosphatase 3): (TS18, knock-in reporter) PMID:19123136
- Hacd1 (3-hydroxyacyl-CoA dehydratase 1): (TS17, RNA in situ) PMID:10644438
- Spry2 (sprouty RTK signaling antagonist 2): (TS16, RNA in situ) PMID:11960706
- Hes6 (hairy and enhancer of split 6): (TS16, RNA in situ) PMID:11044617; (TS17, RNA in situ) PMID:11044617; 1 more
- Larp1 (La ribonucleoprotein 1, translational regulator): (TS17, RNA in situ) PMID:10878606
- Myf5 (myogenic factor 5): (TS15, RNA in situ) PMID:15385444
- Rarg (retinoic acid receptor, gamma): (TS14, RNA in situ) PMID:2161730
- Gal (galanin and GMAP prepropeptide): (TS17, immunohistochemistry) PMID:19263439
- Ednra (endothelin receptor type A): (TS15, RNA in situ) PMID:9449664; (TS17, RNA in situ) PMID:9649553
- Prrx2 (paired related homeobox 2): (TS15, RNA in situ) PMID:11520673; (TS18, RNA in situ) PMID:11520673; 1 more
- Hgf (hepatocyte growth factor): (TS15, RNA in situ) PMID:8631159
- Dusp7 (dual specificity phosphatase 7): (TS16, RNA in situ) PMID:18058922
- Dlx5 (distal-less homeobox 5): (TS14, RNA in situ) PMID:7907794
- Cxcl12 (C-X-C motif chemokine ligand 12): (TS17, RNA in situ) PMID:32193486; (TS17, RNA in situ) PMID:26755698
- Vgll2 (vestigial like family member 2): (TS13, RNA in situ) PMID:14516696
- Hoxb2 (homeobox B2): (TS15, RNA in situ) PMID:7903601
- Prox1 (prospero homeobox 1): (TS15, immunohistochemistry) PMID:31112709
- Fgf10 (fibroblast growth factor 10): (TS17, RNA in situ) PMID:24167707
- Bmp4 (bone morphogenetic protein 4): (TS17, RNA in situ) PMID:15680353
- Fzd2 (frizzled class receptor 2): (TS16, RNA in situ) PMID:11303904
- Hoxa2 (homeobox A2): (TS16, immunohistochemistry) PMID:30268353; (TS18, immunohistochemistry) PMID:30268353; 2 more
- Erg (ETS transcription factor): (TS17, RNA in situ) PMID:10704859
- Dlx3 (distal-less homeobox 3): (TS15, RNA in situ) PMID:10625532
- Prrx1 (paired related homeobox 1): (TS17, immunohistochemistry) PMID:11747080; (TS17, immunohistochemistry) PMID:11748565; 2 more
- Trim71 (tripartite motif-containing 71): (TS17, immunohistochemistry) PMID:20824311
- Il17rd (interleukin 17 receptor D): (TS16, RNA in situ) PMID:11960706
- Sema3f (sema domain, immunoglobulin domain (Ig), short basic domain, secreted, (semaphorin) 3F): (TS15, RNA in situ) PMID:17443771
- Cdkn1a (cyclin dependent kinase inhibitor 1A): (TS17, immunohistochemistry) PMID:37345578
- Pou4f1 (POU domain, class 4, transcription factor 1): (TS17, immunohistochemistry) PMID:8645597; (TS15, immunohistochemistry) PMID:8645597
- Tshz1 (teashirt zinc finger family member 1): (TS16, RNA in situ) PMID:11668608; (TS17, RNA in situ) PMID:11668608
- Prdm1 (PR domain containing 1, with ZNF domain): (TS18, immunohistochemistry) PMID:12204275
- Fzd4 (frizzled class receptor 4): (TS19, RNA in situ) PMID:18364260
- Ephb4 (Eph receptor B4): (TS15, RNA in situ) PMID:11403717
- Nkx2-6 (NK2 homeobox 6): (TS16, RNA in situ) PMID:9486544
- Tes (testin LIM domain protein): (TS17, RNA in situ) PMID:14516664
- Zfp503 (zinc finger protein 503): (TS17, RNA in situ) PMID:18351672; (TS19, RNA in situ) PMID:18351672
- Lhx8 (LIM homeobox protein 8): (TS17, RNA in situ) PMID:9834185
- Hoxb1 (homeobox B1): (TS13, RNA in situ) PMID:1983472
- Msx1 (msh homeobox 1): (TS19, RNA in situ) PMID:1680043; (TS18, RNA in situ) PMID:9106164
- Lhx6 (LIM homeobox protein 6): (TS17, RNA in situ) PMID:9834185
- Hmx1 (H6 homeobox 1): (TS19, immunohistochemistry) PMID:22736458
- Isl1 (ISL1 transcription factor, LIM/homeodomain): (TS15, knock-in reporter) PMID:23906961
- Sox11 (SRY (sex determining region Y)-box 11): (TS13, RNA in situ) PMID:20596238; (TS15, RNA in situ) PMID:20596238
- Cyp26a1 (cytochrome P450, family 26, subfamily a, polypeptide 1): (TS16, RNA in situ) PMID:11520679
- Tcf12 (transcription factor 12): (TS14, RNA in situ) PMID:15018808
- Islr2 (immunoglobulin superfamily containing leucine-rich repeat 2): (TS17, RNA in situ) PMID:18848646
- Sox4 (SRY (sex determining region Y)-box 4): (TS15, RNA in situ) PMID:20596238; (TS13, RNA in situ) PMID:20596238
- Map3k5 (mitogen-activated protein kinase kinase kinase 5): (TS15, RNA in situ) PMID:17602894; (TS17, RNA in situ) PMID:17602894
- Pcdh19 (protocadherin 19): (TS17, RNA in situ) PMID:16682261
- Dusp9 (dual specificity phosphatase 9): (TS17, RNA in situ) PMID:18058922

Further genes annotated to more specific terms (19):
Pax3, Traf4, Wnt5a, Foxo1, Snai1, Inka1, Sox10, Pbx1, Tfap2c, Daam1, Tfap2a, Tcf21, Erbb3, Grk2, Crabp1, Sox9, Twist1, Hand1, Fn1
